preneoplasia
Mus musculus, Mouse Genome Informatics, Mammalian Phenotype annotations of single-gene genotypes

state preceding the pathological process resulting in a neoplasm; does not necessarily imply cancerous development

Identifier: MP:0002009
Parent terms: is a abnormal tumor susceptibility

Genes whose perturbation gives this phenotype (7):
- Ar (androgen receptor): Ar<tm1.1Chc>/Y PMID:17406000; Ar<tm1.1Chc>/Ar<tm1.1Chc> PMID:17406000
- Nkx3-1 (NK3 homeobox 1): Nkx3-1<tm1Mms>/Nkx3-1<tm1Mms> PMID:10215624; Nkx3-1<tm1Mms>/Nkx3-1<+> PMID:10215624; Nkx3-1<tm1.1Saa>/Nkx3-1<tm1.1Saa> PMID:11839815
- Pdcd4 (programmed cell death 4): Pdcd4<tm1Yhcn>/Pdcd4<tm1Yhcn> PMID:17114484
- Prkdc (protein kinase, DNA activated, catalytic polypeptide): Prkdc<tm1Gcl>/Prkdc<tm1Gcl> PMID:9990036
- Ptger4 (prostaglandin E receptor 4 (subtype EP4)): Ptger4<tm1Sna>/Ptger4<tm1Sna> PMID:11782353
- Rb1 (RB transcriptional corepressor 1): Rb1<tm1Tyj>/Rb1<tm2Tyj> PMID:7925270
- Vhl (von Hippel-Lindau tumor suppressor): Vhl<tm1.1Wkr>/Vhl<+> PMID:19252526
